Organism: Homo sapiens
Source: Harmonizome dataset PFOCR Pathway Figure Associations 2024
Set type: pathway
Association: protein-pathway associations extracted from figures in published literature
Measurement: association by literature curation

Genes (16):
- AGT (angiotensinogen)
- ATM (ATM serine/threonine kinase)
- BRCA1 (BRCA1 DNA repair associated)
- BRCA2 (BRCA2 DNA repair associated)
- FEN1 (flap structure-specific endonuclease 1)
- LIG1 (DNA ligase 1)
- LIG3 (DNA ligase 3)
- LIG4 (DNA ligase 4)
- MGMT (O-6-methylguanine-DNA methyltransferase)
- PCNA (proliferating cell nuclear antigen)
- RAD51 (RAD51 recombinase)
- RAD52 (RAD52 DNA repair protein)
- XPA (XPA, DNA damage recognition and repair factor)
- XPC (XPC complex subunit, DNA damage recognition and repair factor)
- XRCC1 (X-ray repair cross complementing 1)
- XRCC4 (X-ray repair cross complementing 4)

Gene list: PMC2956794__F1
Targeting DNA repair proteins for cancer treatment (Pathway Figure Optical Character Recognition, )
Study: PMC2956794
Link: https://pfocr.wikipathways.org/figures/PMC2956794__F1.html
